Relations of Homo sapiens CENPI in curated interaction databases, through Pathway Commons

CENPI interacts with APP (BioGRID) [PMID 21832049]; BRCA1 (IntAct/BioGRID) [PMID 29656893]; CENPA (BioGRID) [PMID 15009096, 34079125]; CENPH (IntAct/BioGRID) [PMID 16622420, 24981860, 33961781]; CENPK (IntAct/BioGRID) [PMID 24981860, 33961781]; CENPL (BioGRID) [PMID 24981860]; CENPM (BioGRID) [PMID 16622419, 24981860, 35271311]; CENPN (BioGRID) [PMID 16622419, 24981860]; CENPO (IntAct/BioGRID) [PMID 16622420, 26496610]; CENPP (BioGRID) [PMID 16622420]; CENPQ (IntAct/BioGRID) [PMID 24981860, 26496610]; CENPU (IntAct/BioGRID) [PMID 16622419, 24981860, 26496610, 28514442, 33961781]; CEP76 (IntAct/BioGRID) [PMID 32296183]; DGCR8 (IntAct/BioGRID) [PMID 28514442, 33961781]; EFNA4 (BioGRID) [PMID 33961781]; H1-2 (BioGRID) [PMID 33961781]; ITGB3BP (IntAct/BioGRID) [PMID 26496610]; MYBBP1A (BioGRID) [PMID 33961781]; NEIL1 (BioGRID) [PMID 33961781]; NIFK (IntAct/BioGRID) [PMID 28514442]; NPM1 (IntAct/BioGRID) [PMID 30021884]; RARA (BioGRID) [PMID 30021884]; RBM34 (IntAct/BioGRID) [PMID 28514442, 33961781]; RNF4 (BioGRID) [PMID 29180619]; RPL13 (BioGRID) [PMID 33961781].
CENPI interacts with RPL36 (BioGRID) [PMID 33961781]; RPLP0 (BioGRID) [PMID 33961781]; SF1 (IntAct) [PMID 26420826]; SLFN11 (BioGRID) [PMID 33536335]; SRP14 (BioGRID) [PMID 33961781]; VIRMA (BioGRID) [PMID 29507755]; VPS33A (BioGRID) [PMID 29778605]; ZBTB47 (BioGRID) [PMID 33961781]; ZNF346 (BioGRID) [PMID 33961781]; ZNF71 (IntAct/BioGRID) [PMID 28514442, 33961781].
CENPI is in a complex with BMI1 (CORUM) [PMID 15009096]; CBX3 (CORUM) [PMID 15009096]; CBX8 (CORUM) [PMID 15009096]; CENPA (CORUM) [PMID 15009096, 27499292]; CENPB (CORUM) [PMID 15009096, 27499292]; CENPC (IntAct/CORUM) [PMID 14681455, 15009096, 18007590, 18097444, 27499292, 36085283]; CENPH (IntAct/CORUM) [PMID 14681455, 15009096, 16622420, 18007590, 18097444, 27499292 and 1 more]; CENPK (IntAct/CORUM) [PMID 14681455, 15009096, 16622420, 18007590, 18097444, 36085283]; CENPL (IntAct/CORUM) [PMID 14681455, 15009096, 16622420, 18007590, 18097444, 27499292 and 1 more]; CENPM (IntAct/CORUM) [PMID 14681455, 15009096, 16622420, 18007590, 18097444, 36085283]; CENPN (IntAct/CORUM) [PMID 14681455, 16622420, 18007590, 18097444, 27499292, 36085283]; CENPO (IntAct/CORUM) [PMID 14681455, 15009096, 16622420, 18007590, 18097444, 36085283]; CENPP (IntAct/CORUM) [PMID 14681455, 16622420, 18007590, 18097444, 36085283]; CENPQ (IntAct/CORUM) [PMID 14681455, 16622420, 18007590, 18097444, 36085283]; CENPS (IntAct) [PMID 14681455, 18007590, 18097444, 36085283]; CENPT (IntAct/CORUM) [PMID 14681455, 18007590, 18097444, 27499292, 36085283]; CENPU (IntAct/CORUM) [PMID 14681455, 15009096, 16622420, 18007590, 18097444, 36085283]; CENPW (IntAct) [PMID 14681455, 18007590, 18097444, 36085283]; CENPX (IntAct) [PMID 14681455, 18007590, 18097444, 36085283]; COBLL1 (CORUM) [PMID 15009096]; CUL4A (CORUM) [PMID 15009096]; DDB1 (CORUM) [PMID 15009096]; DHX38 (CORUM) [PMID 15009096]; FBL (CORUM) [PMID 15009096]; H2AC1 (CORUM) [PMID 27499292].
CENPI is in a complex with H2BC3 (CORUM) [PMID 27499292]; H4C1 (CORUM) [PMID 27499292]; H4C11 (CORUM) [PMID 27499292]; H4C12 (CORUM) [PMID 27499292]; H4C13 (CORUM) [PMID 27499292]; H4C14 (CORUM) [PMID 27499292]; H4C15 (CORUM) [PMID 27499292]; H4C16 (CORUM) [PMID 27499292]; H4C2 (CORUM) [PMID 27499292]; H4C3 (CORUM) [PMID 27499292]; H4C4 (CORUM) [PMID 27499292]; H4C5 (CORUM) [PMID 27499292]; H4C6 (CORUM) [PMID 27499292]; H4C8 (CORUM) [PMID 27499292]; H4C9 (CORUM) [PMID 27499292]; HJURP (CORUM) [PMID 27499292]; HSPA5 (CORUM) [PMID 15009096]; HSPA8 (CORUM) [PMID 15009096]; ITGB3BP (IntAct/CORUM) [PMID 14681455, 16622420, 18007590, 18097444, 36085283]; KIF23 (CORUM) [PMID 15009096]; NUP93 (CORUM) [PMID 15009096]; PLPPR3 (CORUM) [PMID 15009096]; RACGAP1 (CORUM) [PMID 15009096]; RING1 (CORUM) [PMID 15009096]; RNF2 (CORUM) [PMID 15009096].
CENPI is in a complex with RSF1 (CORUM) [PMID 15009096, 27499292]; SHCBP1 (CORUM) [PMID 15009096]; SMARCA5 (CORUM) [PMID 15009096]; SRRT (CORUM) [PMID 15009096]; SSRP1 (CORUM) [PMID 15009096, 27499292]; SUPT16H (CORUM) [PMID 15009096, 27499292]; VIRMA (CORUM) [PMID 15009096]; WDR11 (CORUM) [PMID 15009096]; WTAP (CORUM) [PMID 15009096]; ZC3H13 (CORUM) [PMID 15009096]; ZFP91 (CORUM) [PMID 15009096].